Retinal cone dystrophy 2
Homo sapiens, Enrichr library Rare Diseases AutoRIF ARCHS4 Predictions

Set type: genes associated with a disease
Resource: https://amp.pharm.mssm.edu/geneshot/

Genes (200):
DPPA3P2, TENT4A, CCDC27, MSRA, NAA11, PNLDC1, PKD1L3, ANKRD26P1, NSUN4, SOX30, RNF38, ULK4, ZNF727, WEE2, SIN3A, TDRD9, ZSWIM3, PAIP1, PABPN1L, GTF2IP12, RNF34, OOSP1, RP11-98J23.1, FIGLA, TUBB7P,
RBM46, SH2D4A, GDF9, PROSER1, BCL2L10, NLRP11, TUBB8P4, OR8G5, TPRXL, RGS2, USP6, NLRP9, NLRP13, GNAT1, LRRC37A3, GABRR3, BMP6, FAM220A, SSMEM1, ANO2, ABCC6P1, FBXW12, ACTL8, DMRTB1, ALG1L15P,
TUBB8B, AC010731.6, TXNDC2, IQUB, DDX10, USP2, CIMAP1D, AC226119.4, OR7E104P, ALMS1, SPATA6L, TCL1A, EZHIP, TOPAZ1, PTTG1, C11orf40, ASS1P11, DCDC2, HOMER2P1, DDX4, TDRD6, TMC3, RNF148, EIF4E1B, REC114,
USH2A, MICAL2, B3GNT2, BOD1, POLB, CDK7, TUBB8P10, EBLN1, UNC13C, RP11-723O4.6, RBP3, NCAPD2P1, OOSP2, SUPT20HL2, IPO8, PCARE, STK31, ARMC2, SPZ1, RP11-1023L17.2, TUBBP5, SOHLH2, PRDM10, HSF2BP, CUL5,
FAM228A, RP1-253B10.1, EYS, H1-1, TDRD10, DAZL, ZIM2, PDE6C, FBXO15, UBE2U, PCP4L1, DEPDC7, TECTA, DPPA5, SAXO1, IMPG1, ZAR1L, ZAR1, ZNF215, SMKR1, TUBB8P9, DCAF4L2, OOEP, CNBD1, COX8C,
C20orf173, SPATA31D1, SLC38A8, CH507-42P11.2, BTG4, SPATA31A1, HDGFL1, PDE8B, OTX2, ESCO2, STAG3, DNMT1, MYO1H, IMPG2, H1-8, TRIM42, PADI6, PHEX, ADAD1, AXDND1, RNF17, TCP11, RIIAD1, GEMIN5, KHDC3L,
UBE2Q2, MKRN6P, ERVW-1, HNRNPA1P8, IWS1, DMRTC2, SYCP2, DCDC2C, TUBB8P6, TUBB8, SPDYC, AC010091.1, TGM7, CCDC15, ZC2HC1B, ZNF840P, CCNB3, TUBB8P7, ZP2, CFAP58, HENMT1, KPNA7, TRIM77, GYG1, ZP4,
GPR39, C10orf120, GTF2A1L, DPPA3, ZNF155, GTSF1L, MYCT1, DNAI7, HMGB4, SLC6A5, DLGAP5, AURKC, ACCSL, FAM13A, DCAF4L1, ARB2BP, MAEL, GPHA2, GNA14, NLRP4, NANOS1, NLRP5, RP3-454G6.2, TDRD1, CFAP96
